Organism: Mus musculus
Source: miEAA, GO Annotations indirect mature

microRNAs (16):
- mmu-miR-466k
- mmu-miR-876-5p
- mmu-miR-511-3p
- mmu-miR-568
- mmu-miR-466c-5p
- mmu-miR-122-5p
- mmu-miR-466l-5p
- mmu-miR-544-3p
- mmu-miR-466b-5p
- mmu-miR-466i-5p
- mmu-miR-1904
- mmu-miR-3081-3p
- mmu-miR-466d-5p
- mmu-miR-466o-5p
- mmu-miR-199a-5p
- mmu-miR-2139

microRNA set: MHC class II protein complex binding (GO:0023026)
